Organism: Homo sapiens
Source: Harmonizome dataset TargetScan Predicted Nonconserved microRNA Targets
Set type: microRNA
Association: target gene-microRNA associations predicted using nonconserved miRNA seed sequences
Measurement: association by computational motif search

Genes (526):
CYP11B1, MFAP5, SOS1, SNX4, SGCG, ZC3H11A, HLA-DOB, PXDNL, SCML4, LGMN, DIDO1, ADIPOQ, CXCR2, IL22, MGME1, NELFE, ST8SIA6, IGF2BP3, NR2E3, POLG, AKAP19, TLN1, BIN2, RAB9B, MPEG1,
ZNF215, MEGF11, NWD2, MECR, MERTK, IGFBP3, TRIM55, MRPS11, RNF39, CHRNA10, MAG, MS4A2, TMEM35B, PAX9, FBXO4, DNAAF19, LIAT1, PRXL2A, ATRX, SOX9, SIRPB1, OR51M1, PER3, F5, MEN1,
KLK11, TREM1, SMIM8, KRTAP5-4, RBM42, ZNF593, G6PC3, CLPB, PAQR9, CREG1, UNC13C, SLC25A11, RPL18A, ERMP1, YPEL5, FREM2, ALOX5AP, RAB11FIP4, VDR, A1CF, OR12D3, MPIG6B, PDIA3, CEACAM6, SLC11A2,
SLC39A7, SECTM1, IGF2BP1, METTL9, NUTM2A, C19orf84, TBC1D28, STN1, ANOS1, KLHL27, WIPF3, ARHGEF33, COL10A1, CDX1, RABIF, PDGFRB, BTBD19, ITGBL1, CYP4F22, ZNF714, IGF1, HYAL3, THEMIS2, CELF1, PIP5K1C,
ZNF322P1, CNP, PRX, ASB16, SPMIP4, SH3BGRL3, ANKRD34C, KRTAP5-7, ERN1, SFMBT2, SCNN1G, SLC17A4, POU2F2, BCAM, SNUPN, LMO7, STAT6, H2AB3, DBF4B, NUGGC, FIMP1, VAMP1, GNAT1, H2AB1, XKR8,
KAZN, NUTM2G, NUTM2F, PRRX2, PPP3CB, CHRM1, KIF11, BRCC3, COL23A1, KMT2A, MRTFB, CNTNAP1, TET2, SUSD4, CX3CL1, HOXB7, CD5, LZTR1, TMEM119, ALCAM, SMOC2, SPNS2, SHPK, XG, TUBA8,
ATP1A3, ANO7, LY6E, PRAF2, NLRP1, PDCD1LG2, SEPTIN3, GAS7, LAMP5, GOLGA6L1, EPHB3, APLN, TCHP, EIF5, FAM216B, TRIM45, TCAF2, SDSL, SEMA5B, FXYD3, GALNT13, USP13, ODAPH, KCNJ9, TMEM214,
FGF18, AADACL4, ISM1, AP1S2, RAB3IL1, DUSP8, DPM2, GOLGA6L6, SLC13A3, NDUFA11, GCHFR, LSM4, NGFR, ERG, LZTS2, ARL1, ZNF384, ZDHHC3, DRC8, DCLK3, ARHGEF9, ADRA2B, FBXO17, SLC24A1, GGCX,
CERK, ZNF783, C19orf48P, SFRP1, LAPTM4B, TGFBR2, ASCC2, EMCN, ATP8B2, FAM133B, XXYLT1, RASSF7, GKN2, STYX, FHL3, PKDREJ, OTX1, C1orf53, HEPACAM, UBL4B, RPH3AL, BTK, CMTM4, FAXDC2, FLRT2,
MXRA8, ZCCHC24, RPRD1B, PPFIA3, SPATA33, AK7, FIGN, TGFBR3, ALPP, DDX42, GJC2, CARD6, ARHGEF15, UBB, CLN6, CEP85L, SUV39H1, NR3C2, AKT1S1, MYRF, CELF3, SCN9A, MSR1, KIF16B, SLC46A1,
RPTN, SLC6A20, ZNF233, CTR9, GTPBP6, IMP3, INA, CD5L, ESRP2, PHYHIP, PRR5, MRS2, CLEC2D, NAV3, NEK3, VOPP1, PTPRC, LRRC4B, PPP1R3D, PKNOX2, GDAP1L1, KCTD7, ABCD1, MLC1, RS1,
PAFAH2, GGPS1, FCHSD1, SLC1A1, CHRNA7, MOB3B, TGM1, AGBL5, SREK1IP1, LPCAT1, APMAP, TMEM174, ERVFRD-1, NKAIN1, TLCD1, SH3BP5L, TNFRSF10D, AQP1, PRKCA, CGREF1, TLR5, TP53RK, CCL22, SLC22A3, TRPC3,
SLC25A23, LNP1, COLEC11, PHKB, CSF2RB, GRM4, ZNF322, VSIG10, KDELR1, PCDH18, C2CD2, DLL1, TCF19, FIZ1, RNF182, SBF1, ELOVL5, ATOH8, CECR2, SKI, LOXHD1, ATP5MC3, PPM1A, ZNF211, BEST1,
DHRSX, EXOSC2, DPY19L2, GSTK1, VAT1, TVP23C-CDRT4, FAM117B, XKR4, MYD88, PARD3B, SIX4, NRIP3, IGSF3, CFAP77, STIM1, PAFAH1B2, CDRT4, CHUK, STX2, SLC37A1, LEMD3, NID1, CREBBP, SHISA7, TMEM129,
TTBK1, TXNIP, CNOT1, IQGAP1, JADE1, TIMM13, GPR132, SLC45A2, SMOC1, SMLR1, OGFOD1, ALPK3, GPR119, DNASE1L1, NCCRP1, SLC37A2, QRSL1, CHD7, IRF2BPL, ANTXR1, CLCA2, EPGN, AMH, FCRL6, FAF2,
SAE1, NMRK2, LYPD6, SMCR8, RPL3L, SBNO2, SH2D4A, PTPN18, VAMP2, TTL, FGFR1, SLC6A15, ASAP3, PACS2, DAB2, WDR33, CACNA2D4, TMEM207, NOX5, FCRL4, ERAP2, SCRIB, CRYBB1, CHID1, KCNJ10,
ALPK1, CALCRL, ZNF365, RORA, PRKCG, PPP1R16B, TBC1D25, CSRNP1, PHYHD1, CCDC88C, TH, ARHGAP20, CNIH2, RAD23A, CPLX3, FGD2, JTB, ABI3, PPP1R26, EPB41L5, ZNF185, MTRNR2L5, MAP2K4, IL17RD, GYPE,
NOL6, ZNF691, RUFY3, MCC, WDR48, MFSD8, PPM1M, CRISPLD2, ABLIM1, STRN4, KNG1, RCL1, CRLS1, ZSCAN2, TNF, TTC23, DKKL1, PATE3, TMEM92, SAR1B, C10orf95, KRTAP4-5, HNRNPA3, FBRS, GATC,
DNAJC6, SLC25A24, BRAP, SSH2, SPOCK3, ABLIM3, EPHB2, PIK3CA, KCNJ14, EMILIN2, SYT9, OTUB2, OTOA, ITGA11, CUL4B, ZNF143, CIAO3, NFKBID, MOG, ELOVL3, CSTPP1, AHRR, SH2D1B, DUSP5, STX11,
KBTBD4, DENND1B, DYNAP, ZDHHC8, MAPK8IP1, KLHL31, AMDHD1, GRIP2, CRTC3, SETD5, XYLB, KIRREL2, ZNF740, SENP6, ZBTB39, ELK4, ARPC1A, SLC2A14, IL31RA, ZIC1, IGF2R, ZFTA, IGFBP5, RFWD3, HSPB6,
OVOL1, LIG3, FOXO1, TOMM34, CNKSR3, ERLIN2, HES7, GUF1, AKNAD1, ANKRD26, PRSS8, EPN2, CAMTA1, NECAB3, RBM33, FGF19, CHAD, TFDP1, PTPRA, MTCL2, CD300LG, PCDH15, NOLC1, TMCC2, CTNND1,
CCDC148

Set: hsa-miR-4260
Link: http://www.targetscan.org/cgi-bin/targetscan/vert_70/targetscan.cgi?mirg=hsa-miR-4260
